PMC10215985-DataSheet 1.xlsx-Sheet5-LA UP
Homo sapiens, Enrichr library Rummagene signatures

Study: PMC10215985
Set type: gene sets mined from supplementary tables of open-access papers
Resource: https://rummagene.com/

Labelled up (15):
- ALB (albumin)
- APOE (apolipoprotein E)
- ARFGEF3 (ARFGEF family member 3)
- COL9A2 (collagen type IX alpha 2 chain)
- F2 (coagulation factor II, thrombin)
- FAM3D (FAM3 metabolism regulating signaling molecule D)
- FAP (fibroblast activation protein alpha)
- GPR160 (G protein-coupled receptor 160)
- NKX3-1 (NK3 homeobox 1)
- OR51E2 (olfactory receptor family 51 subfamily E member 2)
- PIGR (polymeric immunoglobulin receptor)
- RAB17 (RAB17, member RAS oncogene family)
- SLC45A3 (solute carrier family 45 member 3)
- TMEFF2 (transmembrane protein with EGF like and two follistatin like domains 2)
- TRIB1 (tribbles pseudokinase 1)
